Set: GOBP_SYNAPTIC_TRANSMISSION_GABAERGIC
Species: Mus musculus
Database: MSigDB 2026.2.Mm, GO biological process
Description: synaptic transmission, GABAergic
Exact source: GO:0051932

Members (83):
Npy5r, Baiap3, Drd4, Erbb4, Gabre, Usp46, Bdnf, Gabrb1, Cntnap4, Nlgn1, Cntnap2, Cnr2, Gabrb2, Nalcn, Hapln4, Grik1, Gabbr2, Slc6a1, Gabrr1, Stxbp1, Nrxn1, Gphn, Tacr1, Prkce, Htr1b,
Gabra4, Drd2, Rac3, Kif5b, Best1, Adora1, Ezh2, Adora2a, Gabrb3, Oprl1, Mdga1, Nps, Gabrd, Pnoc, Hap1, Cln3, Dbi, Adra1a, Kcnk2, Gabrg3, Gabra6, Cnr1, Car7, Phf24, Tac1,
Npas4, Pak1, Gabrq, Gabrg2, Gabra1, Gabrg1, Nf1, Vps54, Crh, Car2, Plcl1, Nlgn2, Nisch, Clstn3, Oxtr, Crhr1, Gabra2, Slitrk3, Pten, Gabra3, Rac1, Gabrr2, Clcn3, Gabbr1, Kras,
Slc38a1, Cckbr, Zdhhc3, Gabrp, Zdhhc12, Plcl2, Tpbg, Gabra5
